Organism: Gallus gallus
Source: Gene Ontology annotations
Aspect: molecular function
Evidence codes: IBA biological aspect of ancestor; IEA electronic annotation; ISS sequence or structural similarity

Genes annotated directly (2):
- ADPRHL2 (ADP-ribosylhydrolase like 2): enables, IEA; IBA; ISS
- PARG: enables, IEA; IBA

GO term: poly(ADP-ribose) glycohydrolase activity
Catalysis of the hydrolysis of poly(ADP-ribose) at glycosidic (1''-2') linkage of ribose-ribose bond to produce free ADP-ribose.
Identifier: GO:0004649
Parent terms: is a hydrolase activity, hydrolyzing O-glycosyl compounds
